Organism: Homo sapiens
Source: Enrichr library BioPlex 2017
Set type: proteins that physically interact with the named protein or belong to its complex
Resource: http://bioplex.hms.harvard.edu/

Genes (11):
- ATF1 (activating transcription factor 1)
- CCNT1 (cyclin T1)
- CSNK1D (casein kinase 1 delta)
- CSNK1E (casein kinase 1 epsilon)
- EPHA7 (EPH receptor A7)
- GOPC (golgi associated PDZ and coiled-coil motif containing)
- HBS1L (HBS1 like translational GTPase)
- ITPR2 (inositol 1,4,5-trisphosphate receptor type 2)
- MSTO1 (misato mitochondrial distribution and morphology regulator 1)
- PPIAL4G (peptidylprolyl isomerase A like 4G)
- STAT3 (signal transducer and activator of transcription 3)

Set: CACNG2
